Gene set: RNA polymerase II activity (GO:0001055)
Species: Saccharomyces cerevisiae
Database: YeastEnrichr library GO Molecular Function 2018
Set type: genes annotated to a Gene Ontology molecular function

Genes (9):
RPB8, RPO21, RPB2, RPO26, RPB3, RPB10, RPB11, RPC10, RPB5
